GO0035267 nua4 histone acetyltransferase complex
Mus musculus, miEAA, miRWalk GO mature

microRNAs (7):
- mmu-miR-15a-5p
- mmu-miR-181a-5p
- mmu-miR-297a-5p
- mmu-miR-301b-3p
- mmu-miR-30e-5p
- mmu-miR-340-5p
- mmu-miR-34a-5p
